Organism: Homo sapiens
Source: Gene Ontology annotations
Aspect: biological process
Evidence codes: IEA electronic annotation

Genes annotated directly (3):
- BGLAP (bone gamma-carboxyglutamate protein): involved in, IEA
- F5 (coagulation factor V): involved in, IEA
- F7 (coagulation factor VII): involved in, IEA

Further genes annotated to more specific terms (2):
GAS6, POSTN

GO term: response to vitamin K
Any process that results in a change in state or activity of a cell or an organism (in terms of movement, secretion, enzyme production, gene expression, etc.) as a result of a vitamin K stimulus.
Identifier: GO:0032571
Parent terms: is a response to vitamin; is a response to ketone
Child terms with annotated genes: cellular response to vitamin K (2)
